# Kabuki syndrome

Organism: Homo sapiens
Source: Orphanet rare diseases and associated genes

A rare multiple congenital anomalies/neurodevelopmental disorder characterized by five major features: intellectual disability (typically mild to moderate), visceral malformations (frequently congenital heart defects), persistence of fetal fingertip pads, post-natal short stature, skeletal anomalies (brachymesophalangy, brachydactyly V, spinal column abnormalities and fifth digit clinodactyly) and specific facial features (arched and broad eyebrows, long palpebral fissures, eversion of the lower eyelid, large prominent, cupped ears, depressed nasal tip and short columella). Various additional features are frequently observed.

Associated genes (2):
- KDM6A (lysine demethylase 6A): disease-causing germline mutation(s), PMID:21882399 PMID:22197486
- KMT2D (lysine methyltransferase 2D): disease-causing germline mutation(s), PMID:21882399

Identifier: ORPHA:2322
Parent terms: is a Syndromic anorectal malformation; is a Syndromic diaphragmatic or abdominal wall malformation; is a Congenital ectropion; is a Malformation syndrome with short stature; is a Multiple congenital anomalies/dysmorphic syndrome-intellectual disability; is a Genetic multiple congenital anomalies/dysmorphic syndrome-intellectual disability; is a Genetic malformation syndrome with short stature; is a Syndromic diaphragmatic or thoracic malformation
